labral segment
Drosophila melanogaster, Alliance of Genome Resources curated wild-type expression

Anteriormost procephalic segment, anterior to the ocular segment. In the adult it bears the clypeo-labrum.

Identifier: FBbt:00000008
Parent terms: is a procephalic segment
Child terms with annotated genes: embryonic labral segment (15); larval labral segment (89); median tooth (2); embryonic/larval epipharynx (1)

Genes expressed here (76):
- 18w (18 wheeler): (embryonic stage 12, northern) PMID:7848870; (embryonic stage 16, northern) PMID:7848870; 17 more
- ab (abrupt): (embryonic stage 10, in situ reporter) PMID:7884047
- ac (achaete): (embryonic stage, transcript expression) PMID:16453781
- apt (apontic): (embryonic stage 10, northern) PMID:9310327; (embryonic stage 9, northern) PMID:9310327
- arm (armadillo): (embryonic stage 9, protein expression) PMID:2225066
- ASPP (Ankyrin-repeat, SH3-domain, and Proline-rich-region containing Protein): (embryonic stage 16, RNA in situ); (embryonic stage 15, RNA in situ); 2 more
- bab2 (bric a brac 2): (embryonic stage 15, RNA in situ); (embryonic stage 13, RNA in situ); 2 more
- bowl (brother of odd with entrails limited): (embryonic stage 11, northern) PMID:8670819
- Btk (Bruton tyrosine kinase): (embryonic stage 12, RNA in situ) PMID:2129225
- CG10211 (uncharacterized protein): (embryonic stage 16, RNA in situ); (embryonic stage 15, RNA in situ); 2 more
- CG12075 (uncharacterized protein): (embryonic stage 15, RNA in situ); (embryonic stage 14, RNA in situ); 2 more
- CG1663 (uncharacterized protein): (embryonic stage 13, RNA in situ); (embryonic stage 15, RNA in situ); 2 more
- CG3184 (uncharacterized protein): (embryonic stage 14, RNA in situ); (embryonic stage 16, RNA in situ); 2 more
- CG4194 (uncharacterized protein): (embryonic stage 13, RNA in situ); (embryonic stage 14, RNA in situ); 2 more
- CG43366 (uncharacterized protein): (embryonic stage 13, RNA in situ); (embryonic stage 15, RNA in situ); 2 more
- CG7432 (uncharacterized protein): (embryonic stage 14, RNA in situ); (embryonic stage 15, RNA in situ); 2 more
- cnc (cap-n-collar): (embryonic stage 6, RNA in situ) PMID:1911393; (embryonic stage 12, RNA in situ) PMID:1911393; 8 more
- croc (crocodile): (embryonic stage 11, immunohistochemistry) PMID:7489720; (embryonic stage 11, RNA in situ) PMID:7489720
- disco (disconnected): (embryonic stage 10, immunohistochemistry) PMID:1901263; (embryonic stage 11, RNA in situ) PMID:1901263
- disco-r (disco-related): (embryonic stage 16, RNA in situ); (embryonic stage 15, RNA in situ); 2 more
- Dll (Distal-less): (extended germ band stage, protein expression) PMID:1358457
- Doa (Darkener of apricot): (embryonic stage 13, RNA in situ) PMID:11014821
- ed (echinoid): (embryonic stage 15, RNA in situ); (embryonic stage 14, RNA in situ); 2 more
- Egfr (Epidermal growth factor receptor): (embryonic stage 11, RNA in situ) PMID:1674921; (embryonic stage 14, RNA in situ) PMID:1674921; 3 more
- en (engrailed): (embryonic stage 14, immunohistochemistry) PMID:1483381; (embryonic stage 15, immunohistochemistry) PMID:1483381; 12 more
- esn (espinas): (embryonic stage 16, RNA in situ); (embryonic stage 15, RNA in situ); 2 more
- Fas3 (Fasciclin 3): (embryonic stage 17, in situ reporter) PMID:2558050; (embryonic stage 15, in situ reporter) PMID:2558050; 10 more
- Fur1 (Furin 1): (embryonic stage, RNA in situ) PMID:8491178
- fz2 (frizzled 2): (embryonic stage 15, RNA in situ); (embryonic stage 16, RNA in situ); 2 more
- grn (grain): (dorsal closure stage, RNA in situ) PMID:7559649; (embryonic stage 13, RNA in situ) PMID:7559649; 5 more
- gsb (gooseberry): (embryonic stage 10, immunohistochemistry) PMID:8375335; (late extended germ band stage, immunohistochemistry) PMID:8375335; 3 more
- gt (giant): (extended germ band stage, transcript expression) PMID:2504582; (extended germ band stage, RNA in situ) PMID:2504582
- H (Hairless): (embryonic stage, transcript expression) PMID:1516831; (embryonic stage, RNA in situ) PMID:1516831
- hbn (homeobrain): (embryonic stage 14, RNA in situ); (embryonic stage 13, RNA in situ); 2 more
- hh (hedgehog): (embryonic stage, transcript expression) PMID:1394430
- hid (head involution defective): (embryonic stage 13, RNA in situ); (embryonic stage 16, RNA in situ); 2 more
- hry (hairy): (embryonic stage 8, immunohistochemistry) PMID:2612375; (embryonic stage 4, immunohistochemistry) PMID:2612375; 20 more
- hth (homothorax): (embryonic stage 11, RNA in situ) PMID:9463350; (embryonic stage 11, protein expression) PMID:9463350; 19 more
- Itpr (Inositol 1,4,5,-trisphosphate receptor): (embryonic stage 14, RNA in situ) PMID:1338312
- jbug (jitterbug): (embryonic stage 13, RNA in situ); (embryonic stage 16, RNA in situ); 2 more
- kni (knirps): (embryonic stage 15, RNA in situ); (embryonic stage 13, RNA in situ); 2 more
- l(1)sc (lethal of scute): (embryonic stage, transcript expression) PMID:16453781
- Lac (Lachesin): (embryonic stage 15, RNA in situ); (embryonic stage 16, RNA in situ); 2 more
- lqfR (liquid facets-Related): (embryonic stage 14, RNA in situ); (embryonic stage 13, RNA in situ); 2 more
- mgl (Megalin): (embryonic stage 16, RNA in situ); (embryonic stage 14, RNA in situ); 2 more
- mid (midline): (embryonic stage 16, RNA in situ); (embryonic stage 14, RNA in situ); 2 more
- Mitf (mitf): (embryonic stage 13, RNA in situ); (embryonic stage 14, RNA in situ); 2 more
- noc (no ocelli): (embryonic stage 8, northern) PMID:8289824; (embryonic stage 11, northern) PMID:8289824; 4 more
- nub (nubbin): (embryonic stage, transcript expression) PMID:1881906
- Optix (optix): (embryonic stage 16, RNA in situ); (embryonic stage 12, RNA in situ) PMID:9724757; 5 more
- pdm2 (POU domain protein 2): (embryonic stage 5, RNA in situ) PMID:1685891; (embryonic stage, transcript expression) PMID:1881906
- pnt (pointed): (embryonic stage 15, RNA in situ); (embryonic stage 14, RNA in situ); 2 more
- Pvf3 (PDGF- and VEGF-related factor 3): (embryonic stage 15, RNA in situ); (embryonic stage 14, RNA in situ); 2 more
- ranshi (ranshi): (embryonic stage 13, RNA in situ); (embryonic stage 15, RNA in situ); 2 more
- retn (retained): (embryonic stage 16, RNA in situ) PMID:8622680; (embryonic stage 15, RNA in situ) PMID:8622680
- rpr (reaper): (embryonic stage 14, RNA in situ) PMID:12711543
- rst (roughest): (embryonic stage 11, RNA in situ) PMID:7503814
- Rx (Retinal Homeobox): (embryonic stage 17, RNA in situ) PMID:9482887; (embryonic stage 13, RNA in situ); 16 more
- sala (spalt-adjacent): (embryonic stage 13, RNA in situ); (embryonic stage 15, RNA in situ); 2 more
- sc (scute): (embryonic stage, RNA in situ) PMID:16453781
- scramb2 (scramblase 2): (embryonic stage 14, RNA in situ); (embryonic stage 16, RNA in situ); 2 more
- Ser (Serrate): (embryonic stage, RNA in situ) PMID:1840519; (embryonic stage, in situ reporter) PMID:9716725; 1 more
- Sgsh (N-sulfoglucosamine sulfohydrolase): (embryonic stage 16, RNA in situ); (embryonic stage 15, RNA in situ); 2 more
- shg (shotgun): (embryonic stage 14, RNA in situ); (embryonic stage 13, RNA in situ); 2 more
- shn (schnurri): (embryonic stage 16, RNA in situ); (embryonic stage 14, RNA in situ); 2 more
- slp1 (sloppy paired 1): (dorsal closure stage, northern) PMID:1317319; (embryonic stage 8, northern) PMID:1317319; 15 more
- slp2 (sloppy paired 2): (embryonic stage 10, transcript expression) PMID:1317319; (embryonic stage 15, transcript expression) PMID:1317319; 12 more
- Spn43Aa (Serpin 43Aa): (embryonic stage 16, RNA in situ); (embryonic stage 14, RNA in situ); 2 more
- trx (trithorax): (embryonic stage, northern) PMID:7924996
- vn (vein): (embryonic stage, RNA in situ) PMID:8824589
- vri (vrille): (embryonic stage 12, immunohistochemistry) PMID:20507356
- vvl (ventral veins lacking): (embryonic stage 11, immunohistochemistry) PMID:7828848; (embryonic stage 10, immunohistochemistry) PMID:7828848
- wbl (windbeutel): (embryonic stage 13, RNA in situ); (embryonic stage 14, RNA in situ); 2 more
- wg (wingless): (embryonic stage, immunohistochemistry) PMID:1483381
- wgn (wengen): (embryonic stage 14, RNA in situ); (embryonic stage 16, RNA in situ); 2 more
- Wnt5 (Wnt oncogene analog 5): (embryonic stage 10, immunohistochemistry) PMID:7883074; (embryonic stage 9, RNA in situ) PMID:1358729; 2 more

Further genes annotated to more specific terms (89):
- alpha-Spec (alpha Spectrin)
- Ama (Amalgam)
- amon (amontillado)
- anox (anorexia)
- ara (araucan)
- bab1 (bric a brac 1)
- CG11275 (uncharacterized protein)
- CG11426 (uncharacterized protein)
- CG11883 (uncharacterized protein)
- CG12869 (uncharacterized protein)
- CG12911 (uncharacterized protein)
- CG13043 (uncharacterized protein)
- CG13318 (uncharacterized protein)
- CG13643 (uncharacterized protein)
- CG14186 (uncharacterized protein)
- CG14626 (uncharacterized protein)
- CG14866 (uncharacterized protein)
- CG14868 (uncharacterized protein)
- CG14968 (uncharacterized protein)
- CG17549 (uncharacterized protein)
- CG30271 (uncharacterized protein)
- CG31036 (uncharacterized protein)
- CG3191 (uncharacterized protein)
- CG32137 (uncharacterized protein)
- CG33178 (uncharacterized protein)
- CG7724 (uncharacterized protein)
- CG8180 (uncharacterized protein)
- ct (cut)
- dac (dachshund)
- DCX-EMAP (Doublecortin-domain-containing echinoderm-microtubule-associated protein)
- Delta (delta)
- Desi (Desiccate)
- Dgk (Diacyl glycerol kinase)
- dnd (dead end)
- dpp (decapentaplegic)
- Dredd (Death related ced-3/Nedd2-like caspase)
- ds (dachsous)
- Egfrap (EGFR adaptor protein)
- Fatp2 (Fatty acid transport protein 2)
- Flo1 (Flotillin 1)
- foxo (forkhead box, sub-group O)
- Fum1 (Fumarase 1)
- fuss (fussel)
- Gdi (GDP dissociation inhibitor)
- heca (headcase)
- Hs3st-A (Heparan sulfate 3-O sulfotransferase-A)
- IFT46 (Intraflagellar transport 46)
- igl (igloo)
- Ir11a (Ionotropic receptor 11a)
- Ir25a (Ionotropic receptor 25a)
- Ir76b (Ionotropic receptor 76b)
- kat-60L1 (katanin p60-like 1)
- Klc (Kinesin light chain)
- knrl (knirps-like)
- l(2)00297 (lethal (2) 00297)
- l(2)10481
- l(3)E8-3-54 (lethal (3) E8-3-54)
- lilli (lilliputian)
- Lim1 (LIM homeobox 1)
- mey (morpheyus)
- Mid1 (Mid1)
- Msr-110 (Msr-110)
- NK7.1 (NK7.1)
- nolo (no long nerve cord)
- Obp28a (Odorant-binding protein 28a)
- Obp56h (Odorant-binding protein 56h)
- OdsH (Ods-site homeobox)
- prd (paired)
- pros (prospero)
- qtc (quick-to-court)
- Rab2 (Rab2)
- Ret (Ret oncogene)
- rib (ribbon)
- rn (rotund)
- Sap47 (Synapse-associated protein 47kD)
- sbb (scribbler)
- sd (scalloped)
- sens (senseless)
- sNPF-R (short neuropeptide F receptor)
- so (sine oculis)
- sob (sister of odd and bowl)
- sv (shaven)
- Tdc1 (Tyrosine decarboxylase 1)
- Ten-m (Tenascin major)
- Tep3 (Thioester-containing protein 3)
- Tmhs (Tetraspan membrane protein in hair cell stereocilia)
- toe (twin of eyg)
- tra2 (transformer 2)
- veil (veil)
